negative regulation of macroautophagy
Mus musculus, Gene Ontology annotations

Any process that stops, prevents, or reduces the frequency, rate or extent of macroautophagy.

Identifier: GO:0016242
Synonyms: down regulation of macroautophagy; down-regulation of macroautophagy; downregulation of macroautophagy; negative regulation of starvation-induced autophagy
Parent terms: is a negative regulation of autophagy; is a regulation of macroautophagy
Regulates: negatively regulates macroautophagy
Child terms with annotated genes: negative regulation of autophagosome maturation (5); negative regulation of mitophagy (11); negative regulation of autophagosome assembly (13); negative regulation of aggrephagy (2)
Aspect: biological process
Evidence codes: IBA biological aspect of ancestor; IEA electronic annotation; IGI genetic interaction; IMP mutant phenotype; ISO sequence orthology; ISS sequence or structural similarity

Genes annotated directly (14):
- Egfr (epidermal growth factor receptor): involved in, ISS; IEA; ISO
- Hmox1 (heme oxygenase 1): acts upstream of or within, IMP (occurs in epithelial cell of proximal tubule; negatively regulates macroautophagy) PMID:20705711
- Lrrk2 (leucine-rich repeat kinase 2): involved in, IEA; ISO
- Lzts1 (leucine zipper, putative tumor suppressor 1): involved in, ISO
- Mtor (mechanistic target of rapamycin kinase): acts upstream of or within, IMP (negatively regulates macroautophagy) PMID:16714284; IMP PMID:23274896; ISO PMID:25327288 | involved in, IBA
- Npc1 (NPC intracellular cholesterol transporter 1): acts upstream of or within, IGI with Becn1 (negatively regulates macroautophagy) PMID:17468177; IMP (negatively regulates macroautophagy) PMID:17468177
- Nrbp2 (nuclear receptor binding protein 2): involved in, ISO
- Pink1 (PTEN induced putative kinase 1): involved in, IEA; ISO
- Poldip2 (polymerase (DNA-directed), delta interacting protein 2): acts upstream of or within, IMP PMID:24797518
- Qsox1 (quiescin Q6 sulfhydryl oxidase 1): involved in, IEA; ISO
- Smcr8 (Smith-Magenis syndrome chromosome region, candidate 8 homolog (human)): involved in, ISS; IEA; ISO
- Tsc1 (TSC complex subunit 1): involved in, ISS (occurs in hippocampal neuron); ISO
- Tsc2 (TSC complex subunit 2): involved in, ISO
- Usp36 (ubiquitin specific peptidase 36): involved in, ISS; IEA; ISO

Further genes annotated to more specific terms (24):
Becn1 Clec16a Ehmt2 Fbxl4 Fez1 Fez2 Hdac6 Htra2 Lypla1 Mtm1 Nupr1 Phf23 Pptc7 Rnf41 Rubcn Scfd1 Sec22b Tigar Tmem39a Trp53 Tspo Ubqln4 Usp30 Vps13c
